Organism: Homo sapiens
Source: Probes & Drugs

Targets (19):
- HTR1D (5-hydroxytryptamine receptor 1D): biochemical pActivity 6.2
- HTR2B (5-hydroxytryptamine receptor 2B): agonist; biochemical pActivity 7.95; cellular pActivity 7.19
- HTR1E (5-hydroxytryptamine receptor 1E): biochemical pActivity 5.5
- HTR1B (5-hydroxytryptamine receptor 1B): biochemical pActivity 6.9
- HTR1F (5-hydroxytryptamine receptor 1F): biochemical pActivity 5.1
- HTR2A (5-hydroxytryptamine receptor 2A): agonist; biochemical pActivity 7.2
- PMP22 (peripheral myelin protein 22): biochemical pActivity 4.42
- HTR7 (5-hydroxytryptamine receptor 7): biochemical pActivity 5.5
- CYP1A2 (cytochrome P450 family 1 subfamily A member 2): cellular pActivity 6.06
- SLC6A4 (solute carrier family 6 member 4): cellular pActivity 5.46
- MTOR (mechanistic target of rapamycin kinase): cellular pActivity 4.88
- HTR3A (5-hydroxytryptamine receptor 3A): biochemical pActivity 6.5
- SLC6A3 (solute carrier family 6 member 3): cellular pActivity 5.62
- HTR2C (5-hydroxytryptamine receptor 2C): agonist; biochemical pActivity 7.0; cellular pActivity 6.83
- HTR1A (5-hydroxytryptamine receptor 1A): biochemical pActivity 5.9; cellular pActivity 6.07
- CYP2D6 (cytochrome P450 family 2 subfamily D member 6 (gene/pseudogene)): cellular pActivity 5.56
- NFO: biochemical pActivity 4.55
- HTR6 (5-hydroxytryptamine receptor 6): biochemical pActivity 6.4; cellular pActivity 6.36
- SLC6A2 (solute carrier family 6 member 2): cellular pActivity 5.44

Compound: BW723C86
